Disease: congenital disorder of glycosylation Iaa
Species: Caenorhabditis elegans
Database: Alliance of Genome Resources disease annotations
Description: A congenital disorder of glycosylation I that is characterized by fibroblasts with reduced dolichol profiles and enhanced accumulation of free cholesterol and has material basis in homozygous mutation in the NUS1 gene on chromosome 6q22.
Identifier: DOID:0080553
Synonyms: CDG1AA; congenital disorder of glycosylation 1aa; congenital disorder of glycosylation type 1AA; congenital disorder of glycosylation type Iaa
Parent terms: is a congenital disorder of glycosylation type I; is a autosomal recessive disease
Evidence codes: IEA electronic annotation

Associated genes (1):
- F37B12.3 (ditrans,polycis-polyprenyl diphosphate synthase): implicated via orthology, IEA based on NUS1 (Hsa)
